# neuron (part 5 of 8)

Organism: Caenorhabditis elegans
Source: WormBase anatomy annotations
Further genes annotated only to more specific terms: 9911

Major cell type of nervous tissue, specialized for transmission of information in the form of patterns of impulses.

Genes expressed here, continued:
- tmem-132: WBPaper00061188 | enriched, WBPaper00030839; WBPaper00031532; WBPaper00037950; 2 more
- tmem-184: WBPaper00042256 | enriched, WBPaper00048988; WBPaper00062103
- tmem-231: enriched, WBPaper00030839; WBPaper00031532; WBPaper00037950; 1 more
- tom-1: enriched, WBPaper00030839; WBPaper00037950; WBPaper00048988; 1 more
- top-1: WBPaper00040927 | enriched, WBPaper00037950
- tpan-1 (Antitoxin): enriched, WBPaper00030839; WBPaper00031532; WBPaper00037950; 3 more
- tps-1: WBPaper00041915; WBPaper00061131 | enriched, WBPaper00030839
- tra-1: WBPaper00053702 | enriched, WBPaper00031532
- tra-3 (Calpain-5): partial, WBPaper00040962
- trak-1: partial, WBPaper00031987
- tre-2: WBPaper00006525 | enriched, WBPaper00030839; WBPaper00031532
- tre-4: WBPaper00041915 | enriched, WBPaper00042548
- trh-1: enriched, WBPaper00037950; WBPaper00042548; WBPaper00048988; 1 more
- trp-1: WBPaper00002318 | enriched, WBPaper00030839; WBPaper00031532; WBPaper00037950; 3 more
- trp-2: enriched, WBPaper00030839; WBPaper00048988; WBPaper00062103 | partial, WBPaper00035424
- trpa-2: enriched, WBPaper00030839; WBPaper00031532; WBPaper00062103 | partial, WBPaper00030829
- trx-1: enriched, WBPaper00030839; WBPaper00037950; WBPaper00048988; 1 more
- trxr-1: WBPaper00037973
- tsct-1: WBPaper00041419 | enriched, WBPaper00030839; WBPaper00031532; WBPaper00037950; 2 more
- tsp-12: WBPaper00050625
- tsp-17: WBPaper00046082
- tsp-20 (Tetraspanin): enriched, WBPaper00030839; WBPaper00037950; WBPaper00048988; 1 more
- tsp-7: enriched, WBPaper00030839; WBPaper00031532; WBPaper00042548; 1 more
- ttbk-7: WBPaper00049337 | enriched, WBPaper00030839; WBPaper00031532; WBPaper00048988; 1 more
- ttc-1: partial, WBPaper00042465
- ttr-39: enriched, WBPaper00031532; WBPaper00037950; WBPaper00048988; 1 more
- ttx-3: enriched, WBPaper00030839; WBPaper00031532; WBPaper00037950; 2 more
- tub-1: enriched, WBPaper00031532; WBPaper00037950; WBPaper00048988; 1 more
- twk-1: uncertain, WBPaper00041364
- twk-13: enriched, WBPaper00030839; WBPaper00031532; WBPaper00042548; 2 more
- twk-14: enriched, WBPaper00030839; WBPaper00031532; WBPaper00042548; 2 more
- twk-17: enriched, WBPaper00030839; WBPaper00037950; WBPaper00048988; 1 more | partial, WBPaper00004644
- twk-2: enriched, WBPaper00030839; WBPaper00048988; WBPaper00062103 | partial, WBPaper00004644
- twk-20: WBPaper00004644 | enriched, WBPaper00062103
- twk-23: WBPaper00004644 | enriched, WBPaper00037950; WBPaper00048988; WBPaper00062103
- twk-29 (Potassium channel domain-containing protein): enriched, WBPaper00030839; WBPaper00031532; WBPaper00037950; 2 more
- twk-3: enriched, WBPaper00062103 | partial, WBPaper00004644
- twk-30: enriched, WBPaper00030839; WBPaper00031532; WBPaper00048988; 1 more | partial, WBPaper00024970
- twk-35: enriched, WBPaper00030839; WBPaper00037950; WBPaper00048988; 1 more
- twk-43 (Potassium channel domain-containing protein): enriched, WBPaper00030839; WBPaper00031532; WBPaper00037950; 2 more
- twk-46 (Two pore potassium channel protein sup-9): enriched, WBPaper00030839; WBPaper00037950; WBPaper00048988; 1 more
- twk-47: enriched, WBPaper00030839; WBPaper00031532; WBPaper00037950; 1 more
- twk-49: enriched, WBPaper00030839; WBPaper00031532; WBPaper00037950; 2 more
- twk-9: enriched, WBPaper00031532; WBPaper00037950; WBPaper00048988; 1 more
- twnk-1: enriched, WBPaper00030839; WBPaper00031532; WBPaper00048988; 1 more
- txt-10: enriched, WBPaper00030839; WBPaper00037950; WBPaper00048988; 1 more
- tyra-2: enriched, WBPaper00030839; WBPaper00031532; WBPaper00037950; 3 more
- tyra-3: enriched, WBPaper00030839; WBPaper00048988; WBPaper00062103 | partial, WBPaper00057246
- ubc-13: WBPaper00056674 | enriched, WBPaper00030839
- ubc-17: enriched, WBPaper00030839; WBPaper00037950; WBPaper00042548; 2 more
- ubc-22: enriched, WBPaper00030839; WBPaper00031532; WBPaper00037950; 2 more
- ubh-1: WBPaper00060977 | enriched, WBPaper00030839; WBPaper00031532; WBPaper00037950; 2 more
- ubh-2: WBPaper00060977
- ubh-3: WBPaper00060977
- ubh-4: WBPaper00042588
- ubq-1: WBPaper00001535
- ubr-1: WBPaper00054184 | enriched, WBPaper00030839
- ubxn-3: partial, WBPaper00029386
- ucr-2.3 (Peptidase M16 N-terminal domain-containing protein): WBPaper00041256
- uev-1 (Ubiquitin-conjugating enzyme E2 ): WBPaper00037956
- ufc-1: enriched, WBPaper00030839 | partial, WBPaper00002318; WBPaper00038444
- ufd-2: partial, WBPaper00024334
- ufm-1: WBPaper00042074 | enriched, WBPaper00030839; WBPaper00048988
- uggt-1 (UDP-Glucose Glycoprotein glucosylTransferase): WBPaper00006525; WBPaper00031857 | enriched, WBPaper00030839
- ugt-58: WBPaper00006525 | partial, WBPaper00028592
- umps-1 (Orotidine 5'-phosphate decarboxylase): WBPaper00035924 | partial, WBPaper00035098
- unc-1 (Band 7 domain-containing protein;Protein unc-1): enriched, WBPaper00030839; WBPaper00031532; WBPaper00037950; 2 more
- unc-10: WBPaper00056755 | enriched, WBPaper00030839; WBPaper00031532; WBPaper00037950; 3 more
- unc-104: WBPaper00006525; WBPaper00055432 | enriched, WBPaper00030839; WBPaper00031532; WBPaper00037950; 2 more
- unc-108: WBPaper00031470; WBPaper00031829 | enriched, WBPaper00030839; WBPaper00031532 | partial, WBPaper00035257
- unc-11: WBPaper00061367 | enriched, WBPaper00030839; WBPaper00031532; WBPaper00048988; 1 more
- unc-115: WBPaper00003196 | enriched, WBPaper00030839; WBPaper00048988; WBPaper00062103
- unc-116: enriched, WBPaper00030839 | partial, WBPaper00024617
- unc-119: WBPaper00004727; WBPaper00031556; WBPaper00054879; 1 more | enriched, WBPaper00030839; WBPaper00037950; WBPaper00048988; 1 more
- unc-129: enriched, WBPaper00030839; WBPaper00031532; WBPaper00037950; 2 more
- unc-13: WBPaper00006525; WBPaper00004372 | enriched, WBPaper00030839; WBPaper00037950; WBPaper00048988; 1 more
- unc-14: WBPaper00002845; WBPaper00051289 | enriched, WBPaper00030839; WBPaper00031532; WBPaper00048988; 1 more
- unc-18 (Acetylcholine regulator unc-18): enriched, WBPaper00030839; WBPaper00031532; WBPaper00037950; 2 more
- unc-2: enriched, WBPaper00030839; WBPaper00031532; WBPaper00042548; 2 more
- unc-23: partial, WBPaper00048629
- unc-24: enriched, WBPaper00030839; WBPaper00031532; WBPaper00037950; 2 more
- unc-25: enriched, WBPaper00030839; WBPaper00031532; WBPaper00037950; 2 more | partial, WBPaper00024970
- unc-26: WBPaper00006525 | enriched, WBPaper00030839; WBPaper00031532; WBPaper00062103
- unc-3: enriched, WBPaper00030839; WBPaper00031532; WBPaper00048988; 1 more
- unc-30: enriched, WBPaper00030839; WBPaper00031532; WBPaper00048988; 1 more
- unc-31: WBPaper00030754; WBPaper00060815 | enriched, WBPaper00030839; WBPaper00037950; WBPaper00048988; 1 more
- unc-33: WBPaper00004727 | enriched, WBPaper00048988; WBPaper00062103
- unc-38: enriched, WBPaper00030839; WBPaper00042548; WBPaper00048988; 1 more
- unc-39: WBPaper00050496 | enriched, WBPaper00030839; WBPaper00031532; WBPaper00037950; 1 more
- unc-4: enriched, WBPaper00030839; WBPaper00031532; WBPaper00048988; 1 more
- unc-41: enriched, WBPaper00030839; WBPaper00031532; WBPaper00037950; 3 more
- unc-42: enriched, WBPaper00030839; WBPaper00031532; WBPaper00037950; 2 more
- unc-43: WBPaper00006525 | enriched, WBPaper00030839; WBPaper00031532; WBPaper00048988; 1 more
- unc-44: WBPaper00059548 | enriched, WBPaper00030839; WBPaper00031532; WBPaper00048988; 1 more
- unc-46: enriched, WBPaper00030839; WBPaper00031532; WBPaper00048988; 1 more
- unc-47: enriched, WBPaper00030839; WBPaper00031532; WBPaper00048988; 1 more
- unc-49: enriched, WBPaper00030839; WBPaper00031532; WBPaper00042548; 2 more
- unc-51: WBPaper00002050 | enriched, WBPaper00030839; WBPaper00048988; WBPaper00062103
- unc-57: WBPaper00006525; WBPaper00006213 | enriched, WBPaper00030839
- unc-6: WBPaper00036072 | enriched, WBPaper00030839; WBPaper00031532; WBPaper00048988; 1 more
- unc-62: WBPaper00042092 | partial, WBPaper00029254
- unc-64: WBPaper00002990; WBPaper00003101 | enriched, WBPaper00031532; WBPaper00048988; WBPaper00062103 | partial, WBPaper00049626
- unc-68: WBPaper00002749; WBPaper00053330 | enriched, WBPaper00030839; WBPaper00062103
- unc-7: WBPaper00033075 | enriched, WBPaper00042548; WBPaper00048988; WBPaper00062103
- unc-70: enriched, WBPaper00030839; WBPaper00031532; WBPaper00048988; 1 more
- unc-73: enriched, WBPaper00048988; WBPaper00062103 | partial, WBPaper00026785
- unc-75: WBPaper00006029 | enriched, WBPaper00048988; WBPaper00062103
- unc-76: enriched, WBPaper00030839; WBPaper00031532; WBPaper00048988; 1 more
- unc-77: enriched, WBPaper00030839; WBPaper00031532; WBPaper00042548; 2 more
- unc-79: enriched, WBPaper00030839; WBPaper00037950; WBPaper00042548; 2 more
- unc-8: enriched, WBPaper00030839; WBPaper00031532; WBPaper00037950; 2 more | partial, WBPaper00030829
- unc-80: enriched, WBPaper00030839; WBPaper00031532; WBPaper00037950; 3 more
- unc-85: WBPaper00066721
- unc-86: WBPaper00001357; WBPaper00053860 | enriched, WBPaper00030839; WBPaper00048988; WBPaper00062103
- unc-9: enriched, WBPaper00030839; WBPaper00031532; WBPaper00037950; 3 more | partial, WBPaper00027055
- unc-97: WBPaper00003361
- utx-1: WBPaper00039978
- vab-1: partial, WBPaper00003020
- vab-2: WBPaper00003843 | enriched, WBPaper00042548
- vab-3 (Paired box protein 6 homolog): enriched, WBPaper00062103 | partial, WBPaper00042262
- vang-1: partial, WBPaper00040178
- vav-1: WBPaper00026850
- vha-12: WBPaper00040818
- vhp-1 (Tyrosine-protein phosphatase vhp-1;protein-tyrosine-phosphatase): WBPaper00024218 | enriched, WBPaper00048988; WBPaper00062103
- vig-1: partial, WBPaper00032200
- vps-22: WBPaper00060118 | enriched, WBPaper00030839; WBPaper00031532
- vps-32.1: partial, WBPaper00028592
- vps-33.1 (Vacuolar protein sorting-associated protein 33A): WBPaper00050040
- vps-35: partial, WBPaper00027192
- vps-45: partial, WBPaper00029049
- vps-51: WBPaper00038455
- vps-52: WBPaper00038455; WBPaper00049619
- vps-53: WBPaper00038455; WBPaper00049619 | enriched, WBPaper00031532
- vrk-1 (Serine/threonine-protein kinase VRK1): WBPaper00060273 | partial, WBPaper00035100
- W02B8.1: enriched, WBPaper00030839; WBPaper00042548; WBPaper00048988; 1 more
- W02C12.2: enriched, WBPaper00030839; WBPaper00031532; WBPaper00037950; 3 more
- W03G11.4: enriched, WBPaper00030839; WBPaper00042548; WBPaper00048988; 1 more
- W05B5.1: enriched, WBPaper00030839; WBPaper00031532; WBPaper00048988; 1 more
- W05E10.2: enriched, WBPaper00030839; WBPaper00031532; WBPaper00037950; 1 more
- W05F2.7: enriched, WBPaper00030839; WBPaper00031532; WBPaper00048988; 1 more
- W05H12.1: enriched, WBPaper00030839; WBPaper00031532; WBPaper00037950; 2 more
- W09H1.1: enriched, WBPaper00030839; WBPaper00031532; WBPaper00048988; 1 more
- wdfy-3: enriched, WBPaper00030839; WBPaper00031532; WBPaper00037950; 2 more
- wdr-23: WBPaper00006525; WBPaper00042215
- wdr-31: enriched, WBPaper00030839; WBPaper00037950; WBPaper00042548; 2 more
- wdr-54: enriched, WBPaper00030839; WBPaper00037950; WBPaper00048988; 1 more
- wdr-60: enriched, WBPaper00030839; WBPaper00031532; WBPaper00037950; 1 more
- wee-1.3: partial, WBPaper00005504
- xbx-1: WBPaper00005876 | enriched, WBPaper00031532; WBPaper00037950; WBPaper00062103
- xbx-3: enriched, WBPaper00030839; WBPaper00031532; WBPaper00048988; 1 more
- xbx-4: enriched, WBPaper00030839; WBPaper00031532; WBPaper00037950; 1 more
- xbx-6: enriched, WBPaper00030839; WBPaper00031532 | partial, WBPaper00025129
- xbx-9: enriched, WBPaper00030839; WBPaper00031532; WBPaper00048988; 1 more
- xpf-1: WBPaper00060873
- xrep-4 (F-box domain-containing protein): WBPaper00050963
- Y106G6G.2: enriched, WBPaper00030839; WBPaper00031532; WBPaper00037950; 2 more
- Y113G7B.11: enriched, WBPaper00030839; WBPaper00037950; WBPaper00048988; 1 more
- Y116F11A.6: enriched, WBPaper00030839; WBPaper00031532; WBPaper00037950; 1 more
- Y119C1B.3: enriched, WBPaper00030839; WBPaper00037950; WBPaper00048988; 1 more
- Y22D7AL.16: enriched, WBPaper00030839; WBPaper00031532; WBPaper00037950; 2 more
- Y22D7AR.3: enriched, WBPaper00030839; WBPaper00031532; WBPaper00037950; 2 more
- Y26E6A.2: enriched, WBPaper00030839; WBPaper00031532; WBPaper00037950; 2 more
- Y32H12A.8: WBPaper00006525 | enriched, WBPaper00037950
- Y38E10A.8 (Protein kinase domain-containing protein): enriched, WBPaper00030839; WBPaper00031532; WBPaper00037950; 1 more
- Y39A1A.24: enriched, WBPaper00030839; WBPaper00031532; WBPaper00042548; 1 more
- Y40C5A.4: enriched, WBPaper00030839; WBPaper00031532; WBPaper00037950; 1 more
- Y41D4B.1: enriched, WBPaper00030839; WBPaper00031532; WBPaper00048988; 1 more
- Y41D4B.24: enriched, WBPaper00030839; WBPaper00031532; WBPaper00037950; 3 more
- Y42A5A.1: enriched, WBPaper00030839; WBPaper00031532; WBPaper00037950; 2 more
- Y43F8B.20: enriched, WBPaper00030839; WBPaper00031532; WBPaper00048988; 1 more
- Y43F8C.11: enriched, WBPaper00030839; WBPaper00037950; WBPaper00048988; 1 more
- Y44A6D.6: enriched, WBPaper00030839; WBPaper00031532; WBPaper00037950; 1 more
- Y48C3A.5: enriched, WBPaper00030839; WBPaper00031532; WBPaper00048988; 1 more
- Y48G8AR.2: enriched, WBPaper00030839; WBPaper00037950; WBPaper00042548; 2 more
- Y51H4A.1: enriched, WBPaper00030839; WBPaper00031532; WBPaper00037950; 1 more
- Y53F4B.12: enriched, WBPaper00030839; WBPaper00042548; WBPaper00048988; 1 more
- Y54E2A.10 (uncharacterized protein): enriched, WBPaper00030839; WBPaper00031532; WBPaper00037950; 3 more
- Y54G2A.16: enriched, WBPaper00030839; WBPaper00037950; WBPaper00042548; 1 more
- Y54G2A.26: enriched, WBPaper00030839; WBPaper00031532; WBPaper00048988; 1 more
- Y56A3A.16: WBPaper00059161
- Y57G11C.22: enriched, WBPaper00030839; WBPaper00031532; WBPaper00048988; 1 more
- Y64G10A.7: enriched, WBPaper00030839; WBPaper00031532; WBPaper00048988; 1 more
- Y67A10A.7: enriched, WBPaper00030839; WBPaper00037950; WBPaper00048988; 1 more
- Y67D8C.9: enriched, WBPaper00030839; WBPaper00042548; WBPaper00048988; 1 more
- Y6B3B.7: enriched, WBPaper00030839; WBPaper00031532; WBPaper00048988; 1 more
- Y72A10A.1: enriched, WBPaper00030839; WBPaper00031532; WBPaper00037950; 2 more
- Y73F4A.1: enriched, WBPaper00030839; WBPaper00031532; WBPaper00037950; 1 more
- Y73F8A.5: WBPaper00006525 | enriched, WBPaper00030839; WBPaper00037950; WBPaper00048988; 1 more
- Y97E10AR.1 (BTB domain-containing protein): enriched, WBPaper00030839; WBPaper00031532; WBPaper00048988; 1 more
- Y9C12A.1: enriched, WBPaper00030839; WBPaper00031532; WBPaper00037950; 2 more
- Y9C2UA.1: enriched, WBPaper00030839; WBPaper00031532; WBPaper00037950; 2 more
- zag-1: WBPaper00006106 | enriched, WBPaper00031532; WBPaper00042548; WBPaper00048988; 1 more
- ZC132.9: enriched, WBPaper00030839; WBPaper00031532; WBPaper00037950; 1 more
- ZC443.2 (uncharacterized protein): enriched, WBPaper00030839; WBPaper00037950; WBPaper00048988; 1 more
- ZC443.3: enriched, WBPaper00030839; WBPaper00031532; WBPaper00048988; 1 more
- ZC449.4: enriched, WBPaper00030839; WBPaper00031532; WBPaper00037950; 3 more
- ZC487.1 (ATP-grasp domain-containing protein): enriched, WBPaper00030839; WBPaper00031532; WBPaper00037950; 3 more
- ZC581.3 (CPG4 domain-containing protein): enriched, WBPaper00030839; WBPaper00031532; WBPaper00037950; 1 more
- ZC581.9: enriched, WBPaper00030839; WBPaper00031532; WBPaper00037950; 2 more
- zchc-1A (Zinc finger C2HC domain-containing protein zchc-1A): enriched, WBPaper00030839; WBPaper00031532; WBPaper00037950; 2 more
- zig-1: enriched, WBPaper00037950; WBPaper00048988; WBPaper00062103 | partial, WBPaper00030829
- zig-4: WBPaper00006525 | enriched, WBPaper00030839; WBPaper00031532; WBPaper00048988; 1 more
- zig-5: enriched, WBPaper00030839; WBPaper00031532; WBPaper00037950; 2 more
- zig-8: enriched, WBPaper00030839; WBPaper00037950; WBPaper00048988; 1 more
- zip-10: partial, WBPaper00029226
- ZK1067.4 (Transmembrane protein 151 homolog): enriched, WBPaper00037950; WBPaper00042548; WBPaper00048988; 1 more
- ZK1307.7: enriched, WBPaper00037950; WBPaper00042548; WBPaper00048988; 1 more
- ZK1320.5: enriched, WBPaper00030839; WBPaper00031532; WBPaper00037950; 1 more
- ZK154.6: enriched, WBPaper00030839; WBPaper00031532; WBPaper00042548; 1 more
- ZK185.2: enriched, WBPaper00030839; WBPaper00031532; WBPaper00037950; 3 more
- ZK265.7: enriched, WBPaper00030839; WBPaper00037950; WBPaper00048988; 1 more
- ZK287.1: enriched, WBPaper00030839; WBPaper00031532; WBPaper00037950; 2 more
- ZK682.7: enriched, WBPaper00031532; WBPaper00037950; WBPaper00042548; 1 more
- ZK721.3: enriched, WBPaper00030839; WBPaper00042548; WBPaper00048988; 1 more
- ZK757.2: enriched, WBPaper00030839; WBPaper00031532; WBPaper00042548; 2 more
- ZK792.7: enriched, WBPaper00030839; WBPaper00031532; WBPaper00037950; 1 more
- ZK856.14: enriched, WBPaper00037950; WBPaper00062103 | partial, WBPaper00030829
- ZK863.1: enriched, WBPaper00030839; WBPaper00031532; WBPaper00042548; 2 more
- ZK899.7: enriched, WBPaper00030839; WBPaper00031532; WBPaper00037950; 1 more
- ZK994.6: enriched, WBPaper00030839; WBPaper00031532; WBPaper00037950; 2 more
- ztf-26: WBPaper00042262 | enriched, WBPaper00030839; WBPaper00037950; WBPaper00062103
- ztf-6: WBPaper00053268
- zyx-1: WBPaper00042056; WBPaper00045785 | partial, WBPaper00031344
- zzz-1: enriched, WBPaper00030839; WBPaper00031532; WBPaper00037950; 1 more

Genes expressed here: WBPaper00005281 (7):
attf-5, C32B5.6, esyt-2, F41C3.8, glna-1, phlp-2, ztf-18

Genes expressed here: WBPaper00006525 (84):
rpl-32, pat-4, alh-1, tag-52, denn-4, R144.10, nhl-2, uaf-2, nck-1, Y48C3A.1, hrg-13, mig-6, paa-1, pde-2, Y38E10A.2, rpl-34, epn-1, pbrm-1, rpl-12, rtfo-1, par-1, dnc-5, Y37E11B.5, imph-1, tmed-4,
fdx-2, gale-1, tmed-10, rpl-17, rab-1, B0272.3, rplp-0, F53C11.5, rps-29, rgs-9, vha-15, frl-1, let-418, T22D1.3, btbd-10, T04B8.5, rpl-19, siah-1, erd-2.1, rps-21, nmt-1, sir-2.2, maea-1, ife-4, F13B12.1,
gtf-2H4, pptr-1, tsn-1, rnf-145, ttm-5, R144.11, mlp-1, pqbp-1.1, frm-4, phac-1, sdha-1, yop-1, ttyh-1, ldp-1, gspd-1, cct-2, twf-2, dlc-1, gcc-1, npp-19, isp-1, ndk-1, fkb-6, arf-1, rfl-1,
C29H12.2, erm-1, F33H2.3, ant-1.4, ngp-1, serp-1.1, sel-9, rnr-1, ced-4

Genes expressed here: WBPaper00006525 | enriched, WBPaper00030839 (13):
dgk-4, eif-3.L, F56C9.10, let-92, lgg-1, M106.3, ppk-1, spg-20, T28D9.1, ubc-1, ucr-2.2, W08F4.3, wdr-5.2

Genes expressed here: WBPaper00006525 | enriched, WBPaper00031532 (5):
ntl-2.1, mstr-1, rsp-8, lnkn-1, C18F10.7

Genes expressed here: WBPaper00006525 | enriched, WBPaper00062103 (6):
sre-22, F26A1.7, sre-23, srab-21, tbc-10, tent-5

Genes expressed here: WBPaper00038444 (6):
- crml-1 (CARMIL pleckstrin homology domain-containing protein)
- R07E5.7 (vacuolar ATPase assembly integral membrane protein VMA21)
- cwc-15 (Spliceosome-associated protein CWC15 homolog)
- oig-2 (Ig-like domain-containing protein)
- uba-1 (E1 ubiquitin-activating enzyme)
- dnc-2 (putative dynactin subunit 2)

Genes expressed here: WBPaper00042262 (4):
dmd-6 atf-7 fkh-7 nhr-46

Genes expressed here: WBPaper00048645 (6):
pqm-1 bli-3 mir-63 acdh-1 eef-1A.1 sbp-1

Genes expressed here: WBPaper00049337 (4):
ttbk-3, ttbk-4, ttbk-5, ttbk-6

Genes expressed here: WBPaper00050037 (5):
- sup-24 (tRNA-Trp)
- sup-33 (tRNA-Trp)
- sup-34
- sup-5 (tRNA-Trp)
- sup-7 (tRNA-Trp)

Genes expressed here: WBPaper00054298 (8):
set-16 set-14 set-15 set-2 set-17 set-25 met-2 set-26

Genes expressed here: enriched, WBPaper00030839 (687):
nspc-15, coh-1, ztf-9, mutd-1, Y46G5A.20, ran-4, sut-6, endu-1, dnj-25, nfya-2, srw-37, Y41D4A.6, wdr-20, T27F6.7, fbxc-1, T02C1.2, ragc-1, F17C11.6, pho-5, marb-1, T26A8.3, emr-1, rab-8, F42H10.2, kqt-2,
R07E4.3, gst-16, lag-1, gst-14, Y47D7A.13, ipla-1, T20B12.5, npp-8, snfc-5, dnbp-1, mca-1, C08F11.13, usp-33, ZK512.4, moc-5, cyp-33C4, tin-9.1, msp-55, ets-6, ced-6, str-224, C16A3.5, F25H9.2, cwp-2, dach-1,
nspc-4, lelo-1, R07E5.19, tmem-189, gda-2, Y53G8B.1, moma-1, gst-44, skr-4, ZK470.2, lin-49, C35B8.3, mif-1, nduc-2, eng-1, T19D12.10, M106.7, ZK632.10, hxk-1, R74.8, irld-53, drh-2, F59E12.6, plp-1, ndx-4,
cyn-3, fbxc-4, aat-1, Y110A7A.7, C02B8.6, parg-1, bcmo-2, taap-1, nspg-7.2, Y57G11B.3, vps-60, dyf-17, nhr-180, Y46G5A.15, asps-1, pbs-7, aex-5, F38E11.9, fbxa-90, vha-14, cdr-6, F37D6.3, srh-54, C43H6.4, cdd-2,
pps-1, best-18, gst-5, T23F2.5, usp28, nspa-2, ugt-36, R07E4.5, clic-1, xbp-1, F12F6.1, M116.2, C06E2.1, F49F1.11, vha-17, D2024.4, prps-1, gst-29, ndub-11, W07E6.5, fbxa-65, C31B8.12, sgo-1, R166.3, F22D6.8,
emc-1, nspc-1, F45E12.5, akt-2, fis-2, fbxc-3, srp-2, rrf-1, acl-14, prdx-6, gst-33, gld-1, Y45G5AL.1, srh-212, Y69H2.7, pbs-2, smex-1, F17E5.2, F56A11.5, cyn-7, rege-1, hrg-14, pdzd-8, T28D6.6, ZK829.7,
rsp-5, R09F10.3, aho-3, cdc-14, mdt-31, Y48G1BM.6, M02B7.2, K04A8.1, fbxc-5, C25D7.10, frpr-11, F32D8.12, F41E7.2, nhr-190, nex-1, C34F6.7, sec-61.B, arx-5, F55H2.7, cyp-33C7, msi-1, srd-75, plpp-1.1, B0336.13, Y38E10A.24,
glrx-5, drh-1, srh-57, clec-140, F43G6.8, F54B8.4, Y39A1A.3, F22H10.3, copd-1, cku-80, lpd-9, lmp-1, F36H5.13, F52H2.1, C05C12.5, mboa-2, eif-3.K, daf-25, sulp-8, Y50D7A.8, ZC412.9, F22H10.2, C25D7.12, fndc-1, tram-1,
gtf-2H1, C25H3.10, mig-13, mif-3, znfx-1, mdh-2, lin-45, F53A9.6, ZK484.6, ubc-14, bath-39, abl-1, cpf-2, pnk-4, pifk-1A, srr-8, nhr-59, exc-14, rpn-10, gpd-3, C26C6.6, serr-1, H12D21.2, ptd-2, hrpf-1,
Y23H5A.2, ivd-1, Y53F4B.27, dnc-1, ubxn-1, T21B10.3, F20C5.6, dct-17, cox-6B, D2096.10, nspc-8, C34H4.1, pfut-1, toe-4, B0554.7, C34F11.2, Y45G5AM.9, epg-5, T04F3.1, pas-3, fbxa-124, wbp-4, C13B7.6, osgn-1, col-137,
Y62E10A.13, ppcd-1, F22B8.7, mdt-19, pos-1, Y116A8A.4, wht-1, B0546.4, fbxc-2, F25H2.4, mdt-29, C01G5.5, ubc-19, nspa-9, B0212.3, hda-5, ttr-5, sumv-2, daf-15, ints-7, ncbp-1, srdf-2.2, lir-2, elpc-1, mrpl-42,
gclm-1, ZK688.5, gst-43, cat-4, srd-76, F47E1.20, ubc-12, pbs-1, ldh-1, nspc-13, flh-2, dnc-3, fnta-1, T28H10.1, kbrl-1, nuaf-6, ZK632.9, gst-12, cisd-3.2, F35C8.8, try-12, W03F8.2, sup-36, hpo-19, Y102A11A.2,
aqp-7, F28C6.5, F16B12.4, msp-65, Y57G11C.36, F21G4.5, cuc-1, F01D5.8, aakg-2, Y116A8A.6, fut-1, szy-2, Y69A2AR.1, ZK973.9, skr-16, piki-1, inx-10, mrpl-54, sod-1, dpff-1, F42F12.4, F35E12.6, ubl-5, Y39E4B.10, nhr-184,
acer-1, odr-4, rpa-2, F10E7.11, htip-2, F59F4.3, hpl-1, cec-1, T24H10.4, picd-1, rgs-5, nra-2, rme-8, C11D2.7, gstk-2, F58E2.6, F37C4.5, gldi-8, W04B5.8, R05F9.9, M176.11, Y105E8B.7, coq-4, Y57G11C.1147, gst-9,
ntfc-1, dhhc-1, C09E8.1, sec-15, sax-1, tbc-19, ZC581.2, H11L12.1, C49D10.7, rnh-2, nucb-1, sru-46, clh-5, srw-43, atfs-1, F26G1.1, moc-3, C32F10.8, F58B6.11, tmem-258, caap-1, hda-6, Y55F3AM.5, Y71A12B.18, sri-70,
R12C12.6, T07F8.4, ppfr-2, VB0393L.2, Y39G8B.1, sax-2, pph-7, lact-9, C34F6.5, dgk-2, Y55F3C.17, C39B10.3, slc-17.2, F29B9.11, pgk-1, arp-11, lips-16, F59E12.16, Y106G6H.13, D2007.1, F56C11.3, Y25C1A.7, hst-2, F25B4.4, F28B3.10,
tnsl-1, aps-1, gst-39, F53A9.7, ZK899.1, iscu-1, F36A2.7, nubp-1, hint-3, T28F2.2, tomm-20, srbc-55, nuo-3, srh-175, exc-12, nspe-4, zer-1, arx-7, ZC477.3, R12C12.5, M01B2.10, cogc-5, T27E9.2, Y54G11A.7, msp-58,
nspc-19, ears-2, T23G11.7, F44E2.6, tpi-1, B0403.3, stau-1, K08D8.6, sorf-1, C01G6.4, lsm-7, aakb-1, spe-9, rme-4, F32D8.11, F43G6.17, B0395.3, asg-1, DC2.5, dnj-23, F44E5.1, pas-2, K04C1.3, Y37E11AR.9, slc-46A,
ubr-5, ima-1, F09F7.5, unc-37, vdac-1, F49F1.18, rbm-7, C36E6.2, F55E10.2, C36F7.5, glct-6, T22C8.3, C15C8.7, M05D6.5, his-70, hmg-12, mek-5, ckb-4, orc-2, Y22D7AL.10, rmd-5, lsm-6, Y119C1B.10, nhr-215, K12H6.5,
srh-108, nhr-96, spds-1, nspa-5, blos-8, F19H6.6, lec-1, mlc-6, gem-4, lmd-1, spex-2, F10B5.2, pgp-12, cyp-35A4, Y53F4B.36, F54F7.2, R11H6.5, srh-150, bas-1, ndub-2, cee-1, coq-3, ints-11, C45B2.6, ntl-4,
srd-60, pqn-15, B0001.5, fahd-1, vps-24, F36D3.1, madf-1, abcf-3, D1081.6, rde-12, mage-1, W04B5.2, Y57G7A.1, F23H11.5, rbm-17, R07E5.11, C49C3.7, lsd-1, Y57E12AL.6, Y71H2AM.6, sri-36, F57B9.3, oga-1, nhr-208, fbxb-115,
tmbi-4, pals-23, F09G8.7, nse-1, tba-4, D2005.3, F49C12.7, F44D12.2, oac-12, rict-1, nhr-115, lbp-9, ttr-1, sac-2, gst-38, T11B7.2, hip-1, nepr-1, unc-16, W04G3.5, K08A2.2, Y18H1A.4, eif-3.D, cox-6A, odr-8,
kdin-1, Y54G11A.4, nspc-10, mppb-1, fbxc-33, T11G6.5, C43E11.12, sri-41, mrpl-38, R186.3, Y11D7A.10, ceh-10, mig-23, fkb-8, gakh-1, ipgm-1, wdfy-2, nhr-44, fbxa-221, eat-6, srz-7, Y19D10A.8, nstp-9, prmt-9, gldr-2,
F32H5.4, F10E7.6, nspa-4, ztf-17, nhr-194, rpb-10, nape-1, glt-3, trpp-9, daf-41, sur-6, vhl-1, rpb-4, pdpr-1, wsp-1, K09E9.3, F19B10.1, mxl-2, Y57A10A.29, C18H2.4, trpp-3, F52B11.5, Y17D7B.5, bre-1, etfb-1,
ugt-10, ergi-3, dnj-2, lsy-12, wnk-1, D2096.5, mdmh-35, ttr-31, skr-20, emc-5, gly-3, moa-2, F17A9.4, unc-40, mdh-1, Y95D11A.1, T16G12.1, D2030.8, Y37E11B.1, comt-3, nhj-1, F32D8.5, gtnt-23, F44E2.10, srlf-30,
Y82E9BR.17, W02G9.4, M01G5.1, jmjd-5, Y82E9BR.18, F17C11.13, F55A11.1, ppk-3, B0228.7, E04F6.4, Y48G1BM.10, lido-9, C32F10.4, sdn-1, cyp-33C5, cpr-1, ceh-41, Y54E5A.8, F58A4.6, tank-1, F02E9.1, age-1, pdcd-2, C15H9.5, tsp-2,
M57.1, unc-132, blos-7, F31E9.8, letm-1, nhr-182, spig-6, F40A3.3, dpy-30, pap-1, mre-11, bcl-7, C07H6.2, him-6, spcs-3, eif-6, C18E9.9, F58E2.1, Y62E10A.20, C56A3.8, cdk-5, W05H7.1, msp-53, nhr-116, lmp-2,
W05H9.2, nstp-1, cec-7, R11H6.2, nspc-16, cyld-1, try-11, cpr-9, ltah-1.1, nspc-6, clec-257, cyn-11

Genes expressed here: enriched, WBPaper00030839; WBPaper00048988 (11):
- clec-178 (C-type lectin domain-containing protein)
- aat-3 (Large neutral amino acids transporter small subunit 1)
- hmg-11 (HMG)
- C15H9.9 (Protein sleepless)
- hlh-30 (Helix-loop-helix protein 30)
- egrh-1 (Early growth response factor homolog 1)
- chd-3 (Chromodomain-helicase-DNA-binding protein 3 homolog)
- prmn-1 (PRoMiNin (5-transmembrane domain glycoprotein) homolog)
- nhr-3 (Nuclear hormone receptor family member nhr-3)
- his-71 (Histone H3.3 type 1)
- T19C3.5 (LBP/BPI/CETP family protein)

Genes expressed here: enriched, WBPaper00030839; WBPaper00062103 (165):
acr-17, acr-3, amt-2, arrd-23, asic-2, B0228.8, B0348.2, bbs-8, C01C4.3, C01G12.7, C03H5.7, C04C3.6, C10A4.3, C15B12.2, C16H3.3, C18F10.2, C18G1.1, C23H3.9, C30E1.9, C30F2.2, C36B7.3, C38C5.1, ccpp-6, ceh-31, ceh-36,
ceh-43, ceh-58, cfap-36, clec-103, clec-113, cyp-33C11, dhc-3, dhcr-7, dyf-13, egas-1, F07C3.16, F08D12.12, F10D2.16, F14H3.15, F19C6.2, F19D8.2, F21E9.6, F22E5.6, F29B9.5, F33E2.10, F42A6.1, F43E2.6, F45E10.2, F47B10.3, F49D11.2

Identifier: WBbt:0003679
Parent terms: is a Cell; part of nervous system
Child terms with annotated genes: lateral ganglion right neuron (5088); lateral ganglion left neuron (5092); interneuron (9551); GABAergic neuron (3216); retrovesicular ganglion neuron (2519); motor neuron (6222); pharyngeal neuron (4512); preanal ganglion neuron (2248); sensory neuron (11440); dopaminergic neuron (2354); head neuron (8982); somatic neuron (8047); tail neuron (4345); ciliated neuron (9344); AUA (525); CAN (672); glutamatergic neuron (1147); serotonergic neuron (4185); cholinergic neuron (5027)
